# STC1

Organism: Homo sapiens
Source: miEAA, NPInter mature

microRNAs (66):
- hsa-miR-15a-3p
- hsa-miR-31-3p
- hsa-miR-155-3p
- hsa-miR-548c-3p
- hsa-miR-3666
- hsa-miR-527
- hsa-miR-433-3p
- hsa-miR-548p
- hsa-miR-548s
- hsa-miR-302d-3p
- hsa-miR-369-3p
- hsa-miR-20b-3p
- hsa-miR-519d-3p
- hsa-miR-502-3p
- hsa-miR-17-3p
- hsa-miR-106b-3p
- hsa-miR-3074-3p
- hsa-miR-301a-3p
- hsa-miR-491-3p
- hsa-miR-519b-3p
- hsa-miR-944
- hsa-miR-190b-5p
- hsa-miR-582-3p
- hsa-miR-1253
- hsa-miR-4307
- hsa-miR-889-3p
- hsa-miR-302b-3p
- hsa-miR-340-3p
- hsa-miR-33b-3p
- hsa-miR-130b-3p
- hsa-miR-519a-3p
- hsa-miR-3163
- hsa-miR-33a-3p
- hsa-miR-374b-3p
- hsa-miR-15b-3p
- hsa-miR-93-3p
- hsa-miR-190a-5p
- hsa-miR-335-3p
- hsa-miR-655-3p
- hsa-miR-301b-3p
- hsa-miR-454-3p
- hsa-miR-545-3p
- hsa-miR-579-3p
- hsa-miR-106a-3p
- hsa-miR-548x-3p
- hsa-miR-4327
- hsa-miR-513b-5p
- hsa-miR-518a-3p
- hsa-miR-548d-3p
- hsa-miR-3146
- hsa-miR-556-3p
- hsa-miR-601
- hsa-miR-4295
- hsa-miR-526b-3p
- hsa-miR-20a-3p
- hsa-miR-183-3p
- hsa-miR-591
- hsa-miR-501-3p
- hsa-miR-519c-3p
- hsa-miR-19a-3p
- hsa-miR-130a-3p
- hsa-miR-656-3p
- hsa-miR-452-3p
- hsa-miR-19b-1-5p
- hsa-miR-3171
- hsa-miR-200c-3p
